# pectoral fin development

Organism: Danio rerio
Source: Gene Ontology annotations
Aspect: biological process
Evidence codes: IDA direct assay; IEA electronic annotation; IGI genetic interaction; IMP mutant phenotype

The process whose specific outcome is the progression of the pectoral fin over time, from its formation to the mature structure.

Genes annotated directly (29):
- aldh7a1 (aldehyde dehydrogenase 7 family, member A1): acts upstream of or within, IMP PMID:25004007
- arl6 (ARF like GTPase 6): acts upstream of or within, IGI with ZFIN:ZDB-MRPHLNO-081027-1, ZFIN:ZDB-MRPHLNO-081027-3 PMID:18381349
- bhlha9 (basic helix-loop-helix family, member a9): acts upstream of or within, IMP PMID:22147889
- cul4a (cullin 4A): acts upstream of or within, IMP PMID:25274780
- dlx5a (distal-less homeobox 5a): acts upstream of or within, IGI with ZFIN:ZDB-MRPHLNO-131023-2, ZFIN:ZDB-MRPHLNO-140923-10 PMID:24858471
- dlx6a (distal-less homeobox 6a): acts upstream of or within, IGI with ZFIN:ZDB-MRPHLNO-131023-2, ZFIN:ZDB-MRPHLNO-140923-10 PMID:24858471
- ep300b (EP300 lysine acetyltransferase b): acts upstream of or within, IGI with ZFIN:ZDB-MRPHLNO-180709-2, ZFIN:ZDB-MRPHLNO-180709-4 PMID:29409755
- ext2 (exostosin glycosyltransferase 2): acts upstream of or within, IMP PMID:10976049; IMP PMID:9007245
- extl3 (exostosin like glycosyltransferase 3): acts upstream of or within, IMP PMID:9007245
- fgf16 (fibroblast growth factor 16): acts upstream of or within, IMP PMID:25333065
- fgfr1a (fibroblast growth factor receptor 1a): acts upstream of or within, IGI with ZFIN:ZDB-GENO-211228-1 PMID:31175226; IGI with ZFIN:ZDB-GENO-211228-2 PMID:31175226; IGI with ZFIN:ZDB-GENO-211228-3 PMID:31175226 | involved in, IEA
- fgfr1b (fibroblast growth factor receptor 1b): acts upstream of or within, IGI with ZFIN:ZDB-GENO-211228-1 PMID:31175226; IGI with ZFIN:ZDB-GENO-211228-3 PMID:31175226
- fgfr2 (fibroblast growth factor receptor 2): acts upstream of or within, IGI with ZFIN:ZDB-GENO-211228-2 PMID:31175226; IGI with ZFIN:ZDB-GENO-211228-3 PMID:31175226 | involved in, IEA
- foxc1a (forkhead box C1a): acts upstream of or within, IMP PMID:25670796
- hnrnpul1l (heterogeneous nuclear ribonucleoprotein U-like 1 like): acts upstream of or within, IGI with ZFIN:ZDB-GENO-221118-3 PMID:35325113
- lef1 (lymphoid enhancer binding factor 1): acts upstream of or within, IMP PMID:21862556
- osr1 (odd-skipped related transcription factor 1): acts upstream of or within, IGI with ZFIN:ZDB-MRPHLNO-070321-3, ZFIN:ZDB-MRPHLNO-070321-4 PMID:22129829; IGI with ZFIN:ZDB-MRPHLNO-090121-1, ZFIN:ZDB-MRPHLNO-120127-7 PMID:22129829; IMP PMID:22129829 | involved in, IEA
- osr2 (odd-skipped related transciption factor 2): acts upstream of or within, IGI with ZFIN:ZDB-MRPHLNO-070321-3, ZFIN:ZDB-MRPHLNO-070321-4 PMID:22129829; IGI with ZFIN:ZDB-MRPHLNO-090121-1, ZFIN:ZDB-MRPHLNO-120127-7 PMID:22129829; IMP PMID:22129829; IMP PMID:23913342 | involved in, IEA
- pax1b (paired box 1b): acts upstream of or within, IMP PMID:25197636
- pdlim7 (PDZ and LIM domain 7): acts upstream of or within, IMP PMID:20950450
- pi4k2b (phosphatidylinositol 4-kinase type 2 beta): acts upstream of or within, IMP PMID:24206846
- rarab (retinoic acid receptor, alpha b): acts upstream of or within, IMP PMID:21787766 | involved in, IDA PMID:18929555
- rnf2 (ring finger protein 2): acts upstream of or within, IMP PMID:22619390
- rspo3 (R-spondin 3): acts upstream of or within, IGI with ZFIN:ZDB-CRISPR-211118-1, ZFIN:ZDB-CRISPR-211118-2, ZFIN:ZDB-CRISPR-211118-3, ZFIN:ZDB-CRISPR-211118-4 PMID:33712657
- shha (sonic hedgehog signaling molecule a): acts upstream of or within, IMP PMID:10518498; IMP PMID:10976049; IMP PMID:9007245; IMP PMID:9655820
- shox (shox homeobox): acts upstream of or within, IGI with ZFIN:ZDB-MRPHLNO-120313-1, ZFIN:ZDB-MRPHLNO-170124-1 PMID:27861128; IMP PMID:27861128
- sox9a (SRY-box transcription factor 9a): acts upstream of or within, IMP PMID:9007245
- tbx5a (T-box transcription factor 5a): acts upstream of or within, IMP PMID:12066188; IMP PMID:12223419; IMP PMID:23441045; IMP PMID:24759614; 1 more
- tcf7 (transcription factor 7): acts upstream of or within, IMP PMID:18065431

Further genes annotated to more specific terms (22):
and1, apc, cdh2, crbn, fibinb, gdf5, hand2, hoxc8a, irx1a, lama5, med12, nipbla, nipblb, pi4kaa, sall1a, sec23a, sp1, sp3a, sp3b, sp4, sp8b, sp9

Identifier: GO:0033339
Parent terms: is a fin development; is a limb development
Child terms with annotated genes: pectoral fin morphogenesis (28)
